Organism: Gallus gallus
Source: Gene Ontology annotations
Aspect: biological process
Evidence codes: IEA electronic annotation

Genes annotated directly (1):
- PLCB1 (phospholipase C beta 1): involved in, IEA

GO term: negative regulation of monocyte extravasation
Any process that stops, prevents or reduces the frequency, rate or extent of monocyte extravasation.
Identifier: GO:2000438
Parent terms: is a negative regulation of cellular extravasation; is a negative regulation of mononuclear cell migration; is a regulation of monocyte extravasation
Regulates: negatively regulates monocyte extravasation
